# external side of plasma membrane

Organism: Homo sapiens
Source: Gene Ontology annotations
Aspect: cellular component
Evidence codes: IBA biological aspect of ancestor; IC inferred by curator; IDA direct assay; IEA electronic annotation; IGI genetic interaction; IMP mutant phenotype; IPI physical interaction; ISS sequence or structural similarity; NAS non-traceable author statement; TAS traceable author statement

The leaflet of the plasma membrane that faces the extracellular side of the cell, including any protein embedded in, attached to, or peripherally associated with it.

Genes annotated directly (111):
- CCR5 (C-C motif chemokine receptor 5): is active in, IBA | located in, IDA PMID:10383387; IDA (part of macrophage) PMID:10679098; IDA PMID:11278962; IDA PMID:19523456; 1 more
- FCN2 (ficolin 2): located in, NAS PMID:10679061
- CD209 (CD209 molecule): is active in, IBA | located in, IDA PMID:24942581
- MASP2 (MBL associated serine protease 2): located in, NAS PMID:10679061; NAS PMID:11907111; NAS PMID:16116205; NAS PMID:22966085; 1 more
- TFR2 (transferrin receptor 2): is active in, IBA | located in, IGI with B2M, HFE PMID:18353247; IEA
- COLEC10 (collectin subfamily member 10): located in, NAS PMID:25912189
- IDE (insulin degrading enzyme): located in, IDA (part of endothelial cell of vascular tree; part of cerebral cortex endothelial cell; part of cell surface; part of basolateral plasma membrane) PMID:16511862
- PLAU (plasminogen activator, urokinase): located in, NAS PMID:1689240
- PLAUR (plasminogen activator, urokinase receptor): located in, NAS PMID:1689240
- FOLR1 (folate receptor alpha): located in, IDA PMID:2527252; IDA PMID:8033114
- SLC4A3 (solute carrier family 4 member 3): located in, IMP PMID:29167417
- RS1 (retinoschisin 1): is active in, IBA | located in, IGI with UniProtKB:P14231 (part of retina; part of brain) PMID:21196491; IEA
- CD3E (CD3 epsilon subunit of T-cell receptor complex): is active in, IBA | located in, IDA PMID:11390434; IDA PMID:17213291; IEA
- CLCN3 (Cl-/H+ antiporter 3): located in, IDA PMID:11274166
- CLEC14A (C-type lectin domain containing 14A): is active in, IDA PMID:25745997; TAS (part of endothelial tip cell) PMID:25745997; IBA
- CTLA4 (cytotoxic T-lymphocyte associated protein 4): is active in, IBA | located in, IDA PMID:18641304; IEA
- F3 (coagulation factor III, tissue factor): located in, IDA PMID:17469850
- AMOT (angiomotin): located in, IDA PMID:11257124
- ACE (angiotensin I converting enzyme): located in, IDA PMID:9449382
- GRIA2 (glutamate ionotropic receptor AMPA type subunit 2): located in, TAS (part of postsynapse) PMID:21221849
- COLEC11 (collectin subfamily member 11): located in, NAS PMID:25912189
- F2 (coagulation factor II, thrombin): colocalizes with, IDA PMID:20421939
- CA4 (carbonic anhydrase 4): located in, IDA PMID:17409381
- TMEM123 (transmembrane protein 123): located in, IDA PMID:9600958
- TGFBR2 (transforming growth factor beta receptor 2): located in, IDA PMID:18453574; IEA
- CLEC12B (C-type lectin domain family 12 member B): is active in, IBA | located in, IMP PMID:17562706
- FGB (fibrinogen beta chain): located in, IDA PMID:6777381
- CD2 (CD2 molecule): is active in, IBA | located in, IDA PMID:21460847; IEA
- SLC2A4 (solute carrier family 2 member 4): located in, IDA PMID:14562105
- BCAM (basal cell adhesion molecule (Lutheran blood group)): located in, IC PMID:16236823
- PRNP (prion protein (Kanno blood group)): located in, NAS PMID:22293988
- CCR1 (C-C motif chemokine receptor 1): is active in, IBA | located in, IDA (part of neutrophil; part of granulocyte) PMID:10706735
- LY6G6C (lymphocyte antigen 6 family member G6C): colocalizes with, IDA PMID:17008713; IBA; IEA
- RTN4R (reticulon 4 receptor): is active in, IBA | located in, IMP PMID:16712417
- PTPRC (protein tyrosine phosphatase receptor type C): located in, IDA PMID:17213291; IEA
- TLR4 (toll like receptor 4): located in, IDA PMID:16514062
- FGA (fibrinogen alpha chain): located in, IDA PMID:6777381; IEA
- PKHD1 (PKHD1 ciliary IPT domain containing fibrocystin/polyductin): located in, TAS PMID:11919560
- LY6G5C (lymphocyte antigen 6 family member G5C): colocalizes with, IDA PMID:17008713; IBA; IEA
- B4GALT1 (beta-1,4-galactosyltransferase 1): located in, IDA PMID:3917437
- HFE (homeostatic iron regulator): is active in, IBA | located in, IDA PMID:24904118
- CD163 (CD163 molecule): is active in, IBA | located in, IDA PMID:24942581
- ECE1 (endothelin converting enzyme 1): located in, IDA PMID:9449382; IDA PMID:9710124
- CD8A (CD8 subunit alpha): is active in, IBA | located in, IDA PMID:17213291; IEA
- HYAL2 (hyaluronidase 2): colocalizes with, IDA (part of platelet) PMID:19443707; IEA | located in, IDA PMID:11296287; IDA PMID:16191204; IDA (part of bronchial epithelial cell) PMID:20554532
- EPHA5 (EPH receptor A5): located in, IDA PMID:10064801
- MBL2 (mannose binding lectin 2): located in, NAS PMID:22966085
- FCRL6 (Fc receptor like 6): is active in, IBA | located in, IDA PMID:17213291
- INSR (insulin receptor): located in, ISS (part of hippocampal neuron; part of dendrite membrane)
- SCUBE1 (signal peptide, CUB domain and EGF like domain containing 1): located in, IDA PMID:12270931
- TFRC (transferrin receptor): is active in, IBA | located in, IGI with B2M, HFE PMID:18353247; IEA
- ATP6AP2 (ATPase H+ transporting accessory protein 2): is active in, IBA | located in, IDA PMID:12045255; IDA PMID:15746149
- MASP1 (MBL associated serine protease 1): located in, NAS PMID:10679061; NAS PMID:11907111; NAS PMID:16116205; NAS PMID:22966085; 1 more
- LILRB1 (leukocyte immunoglobulin like receptor B1): located in, IDA PMID:15585844; IDA (part of natural killer cell) PMID:17869268; IDA PMID:18094328; IDA (part of natural killer cell) PMID:18684926; 3 more
- CD28 (CD28 molecule): is active in, IBA | located in, IDA PMID:11390434; IEA
- STAB2 (stabilin 2): located in, ISS
- ANTXR1 (ANTXR cell adhesion molecule 1): located in, IDA PMID:21129411
- TAS2R16 (taste 2 receptor member 16): located in, IDA PMID:16720576
- LY6G5B (lymphocyte antigen 6 family member G5B): colocalizes with, IDA PMID:17008713; IBA; IEA
- CHRNB2 (cholinergic receptor nicotinic beta 2 subunit): located in, ISS
- MUC17 (mucin 17, cell surface associated): located in, IDA PMID:12888891
- ADA (adenosine deaminase): is active in, IBA | located in, IDA PMID:16670267; IDA PMID:7759315
- EFNA5 (ephrin A5): is active in, IBA | located in, IDA PMID:11870224
- ENOX2 (ecto-NOX disulfide-thiol exchanger 2): located in, IDA PMID:11488599
- ITGB2 (integrin subunit beta 2): located in, NAS PMID:20199584
- ATP1B2 (ATPase Na+/K+ transporting subunit beta 2): located in, ISS (part of cerebellar cortex); IEA
- SELP (selectin P): is active in, IBA | located in, IDA PMID:16514062; IEA
- GPC4 (glypican 4): located in, IDA PMID:10585884
- TLR8 (toll like receptor 8): located in, IDA PMID:24942581
- CD59 (CD59 molecule (CD59 blood group)): located in, IDA PMID:9724629
- LY6G6D (lymphocyte antigen 6 family member G6D): colocalizes with, IDA PMID:17008713; IBA; IEA
- CD33 (CD33 molecule): located in, IDA PMID:20660734
- CD14 (CD14 molecule): is active in, IBA | located in, IDA PMID:3385210; IEA
- ABCG1 (ATP binding cassette subfamily G member 1): located in, IDA PMID:16556852; IEA
- GP2 (glycoprotein 2): located in, ISS
- MCAM (melanoma cell adhesion molecule): located in, IDA (part of adult endothelial progenitor cell) PMID:20354148
- CD244 (CD244 molecule): is active in, IBA | located in, IDA PMID:17213291
- AQP4 (aquaporin 4): located in, IDA PMID:17645239
- GP1BA (glycoprotein Ib platelet subunit alpha): colocalizes with, IDA (part of platelet) PMID:19443707; IEA
- ITGAM (integrin subunit alpha M): located in, NAS PMID:20199584
- PLG (plasminogen): located in, IDA PMID:14699093
- FCN3 (ficolin 3): located in, NAS PMID:11907111
- FCGR3A (Fc gamma receptor IIIa): is active in, IBA | located in, IDA (part of granulocyte) PMID:10706735; IDA PMID:24942581
- NRCAM (neuronal cell adhesion molecule): located in, NAS PMID:8812479
- LDLR (low density lipoprotein receptor): located in, IDA PMID:15166224
- THBS1 (thrombospondin 1): located in, IDA PMID:6777381
- SLC22A11 (solute carrier family 22 member 11): located in, IDA PMID:15102942
- VTCN1 (V-set domain containing T cell activation inhibitor 1): is active in, IBA | located in, IDA PMID:16606666; IEA
- P4HB (prolyl 4-hydroxylase subunit beta): is active in, IBA | located in, IDA (part of T-helper 2 cell) PMID:21670307; IEA
- CD276 (CD276 molecule): is active in, IBA | located in, NAS PMID:15188059
- MUC16 (mucin 16, cell surface associated): located in, IDA PMID:12766047
- BMPR1A (bone morphogenetic protein receptor type 1A): located in, IDA PMID:24904118
- ENPP3 (ectonucleotide pyrophosphatase/phosphodiesterase 3): is active in, IBA | located in, IDA PMID:11342463; IEA
- HLA-DRB1 (major histocompatibility complex, class II, DR beta 1): located in, IDA PMID:20543955
- FOLR2 (folate receptor beta): located in, IDA PMID:4066659
- VCAM1 (vascular cell adhesion molecule 1): located in, IDA PMID:1377228
- CNTFR (ciliary neurotrophic factor receptor): is active in, IDA (part of ciliary neurotrophic factor receptor complex) PMID:1648265; IBA | located in, ISS
- TGFBR3 (transforming growth factor beta receptor 3): located in, IDA PMID:12958365
- F10 (coagulation factor X): located in, IC PMID:17469850
- FCN1 (ficolin 1): located in, NAS PMID:16116205
- TNFRSF11A (TNF receptor superfamily member 11a): is active in, IBA | located in, IDA PMID:9367155
- NCAM1 (neural cell adhesion molecule 1): located in, IDA PMID:17213291
- GPIHBP1 (glycosylphosphatidylinositol anchored high density lipoprotein binding protein 1): located in, IDA PMID:17997385; IDA PMID:20124439
- CD19 (CD19 molecule): located in, IDA PMID:17213291; IDA PMID:20660734
- ADAM9 (ADAM metallopeptidase domain 9): located in, ISS PMID:8647900
- CD4 (CD4 molecule): is active in, IBA | located in, IDA PMID:17213291; IEA
- FGG (fibrinogen gamma chain): located in, IDA PMID:6777381; IEA
- ENG (endoglin): located in, IDA PMID:1537377
- PRND (prion like protein doppel): is active in, IBA | located in, IDA PMID:12200435; ISS; IEA
- SERPINA5 (serpin family A member 5): located in, IDA PMID:9556620
- CD34 (CD34 molecule): located in, IDA (part of neuroblast (sensu Vertebrata)) PMID:10337918; IDA (part of dental pulp; part of endothelial cell) PMID:12939361; IC PMID:15249540; IDA (part of adult endothelial progenitor cell) PMID:20354148; 1 more

Genes annotated directly: is active in, IBA (145):
- ACKR2 (atypical chemokine receptor 2)
- ACKR3 (atypical chemokine receptor 3)
- ACKR4 (atypical chemokine receptor 4)
- ADAM20 (ADAM metallopeptidase domain 20)
- ADAM21 (ADAM metallopeptidase domain 21)
- ADAM29 (ADAM metallopeptidase domain 29)
- ASGR1 (asialoglycoprotein receptor 1)
- ASGR2 (asialoglycoprotein receptor 2)
- AZGP1 (alpha-2-glycoprotein 1, zinc-binding)
- BTN1A1 (butyrophilin subfamily 1 member A1)
- BTN2A1 (butyrophilin subfamily 2 member A1)
- BTN2A2 (butyrophilin subfamily 2 member A2)
- BTN2A3P (butyrophilin subfamily 2 member A3, pseudogene)
- BTN3A1 (butyrophilin subfamily 3 member A1)
- BTN3A2 (butyrophilin subfamily 3 member A2)
- BTN3A3 (butyrophilin subfamily 3 member A3)
- BTNL10P (butyrophilin like 10, pseudogene)
- BTNL2 (butyrophilin like 2)
- BTNL3 (butyrophilin like 3)
- BTNL8 (butyrophilin like 8)
- BTNL9 (butyrophilin like 9)
- CCR10 (C-C motif chemokine receptor 10)
- CCR3 (C-C motif chemokine receptor 3)
- CCR8 (C-C motif chemokine receptor 8)
- CCR9 (C-C motif chemokine receptor 9)
- CCRL2 (C-C motif chemokine receptor like 2)
- CD163L1 (CD163 molecule like 1)
- CD1A (CD1a molecule)
- CD1B (CD1b molecule)
- CD1C (CD1c molecule)
- CD1D (CD1d molecule)
- CD1E (CD1e molecule)
- CD200R1 (CD200 receptor 1)
- CD200R1L (CD200 receptor 1 like)
- CD207 (CD207 molecule)
- CD248 (CD248 molecule)
- CD3D (CD3 delta subunit of T-cell receptor complex)
- CD3G (CD3 gamma subunit of T-cell receptor complex)
- CD48 (CD48 molecule)
- CD58 (CD58 molecule)
- CD80 (CD80 molecule)
- CD84 (CD84 molecule)
- CD86 (CD86 molecule)
- CEACAM21 (CEA cell adhesion molecule 21)
- CLEC10A (C-type lectin domain containing 10A)
- CLEC17A (C-type lectin domain containing 17A)
- CLEC2A (C-type lectin domain family 2 member A)
- CLEC2B (C-type lectin domain family 2 member B)
- CLEC2D (C-type lectin domain family 2 member D)
- CLEC4A (C-type lectin domain family 4 member A)
- CLEC4C (C-type lectin domain family 4 member C)
- CLEC4D (C-type lectin domain family 4 member D)
- CLEC4E (C-type lectin domain family 4 member E)
- CLEC4F (C-type lectin domain family 4 member F)
- CLEC4G (C-type lectin domain family 4 member G)
- CLEC4M (C-type lectin domain family 4 member M)
- CLEC6A (C-type lectin domain containing 6A)
- CRLF1 (cytokine receptor like factor 1)
- CRLF2 (cytokine receptor like factor 2)
- CSF2RA (colony stimulating factor 2 receptor subunit alpha)
- CSF2RB (colony stimulating factor 2 receptor subunit beta)
- CSF3R (colony stimulating factor 3 receptor)
- CX3CR1 (C-X3-C motif chemokine receptor 1)
- CXCL12 (C-X-C motif chemokine ligand 12)
- CXCR1 (C-X-C motif chemokine receptor 1)
- CXCR2 (C-X-C motif chemokine receptor 2)
- CXCR4 (C-X-C motif chemokine receptor 4)
- CXCR6 (C-X-C motif chemokine receptor 6)
- EPOR (erythropoietin receptor)
- ERMAP (erythroblast membrane associated protein (Scianna blood group))
- FAS (Fas cell surface death receptor)
- FCER1A (Fc epsilon receptor Ia)
- FCGR1BP (Fc gamma receptor Ib, pseudogene)
- FCGR2A (Fc gamma receptor IIa)
- FCGR2B (Fc gamma receptor IIb)
- FCGR2C (Fc gamma receptor IIc (gene/pseudogene))
- FCGR3B (Fc gamma receptor IIIb)
- FCGRT (Fc gamma receptor and transporter)
- FCRL1 (Fc receptor like 1)
- FCRL2 (Fc receptor like 2)
- FCRL3 (Fc receptor like 3)
- FCRL4 (Fc receptor like 4)
- FCRL5 (Fc receptor like 5)
- FCRLA (Fc receptor like A)
- FCRLB (Fc receptor like B)
- GFRA2 (GDNF family receptor alpha 2)
- GFRA4 (GDNF family receptor alpha 4)
- GFRAL (GDNF family receptor alpha like)
- GHR (growth hormone receptor)
- HEPACAM (hepatic and glial cell adhesion molecule)
- HHLA2 (HHLA2 member of B7 family)
- HLA-A (major histocompatibility complex, class I, A)
- HLA-B (major histocompatibility complex, class I, B)
- HLA-C (major histocompatibility complex, class I, C)
- HLA-E (major histocompatibility complex, class I, E)
- HLA-F (major histocompatibility complex, class I, F)
- HLA-G (major histocompatibility complex, class I, G)
- HLA-H (major histocompatibility complex, class I, H (pseudogene))
- ICOSLG (inducible T cell costimulator ligand)
- IL11RA (interleukin 11 receptor subunit alpha)
- IL12RB1 (interleukin 12 receptor subunit beta 1)
- IL13RA1 (interleukin 13 receptor subunit alpha 1)
- IL13RA2 (interleukin 13 receptor subunit alpha 2)
- IL21R (interleukin 21 receptor)
- IL23R (interleukin 23 receptor)
- IL3RA (interleukin 3 receptor subunit alpha)
- IL40 (interleukin 40)
- IL4R (interleukin 4 receptor)
- IL5RA (interleukin 5 receptor subunit alpha)
- IL6R (interleukin 6 receptor)
- IL9R (interleukin 9 receptor)
- LEPR (leptin receptor)
- LIFR (LIF receptor subunit alpha)
- LRRC24 (leucine rich repeat containing 24)
- LY9 (lymphocyte antigen 9)
- MICA (MHC class I polypeptide-related sequence A)
- MICB (MHC class I polypeptide-related sequence B)
- MILR1 (mast cell immunoglobulin like receptor 1)
- MOG (myelin oligodendrocyte glycoprotein)
- MPL (MPL proto-oncogene, thrombopoietin receptor)
- MR1 (major histocompatibility complex, class I-related)
- OSMR (oncostatin M receptor)
- PDCD1LG2 (programmed cell death 1 ligand 2)
- PLET1 (placenta expressed transcript 1)
- PRLR (prolactin receptor)
- RAET1E (retinoic acid early transcript 1E)
- RAET1G (retinoic acid early transcript 1G)
- RAET1L (retinoic acid early transcript 1L)
- RTN4RL2 (reticulon 4 receptor like 2)
- SELE (selectin E)
- SLAMF6 (SLAM family member 6)
- SLAMF7 (SLAM family member 7)
- SLAMF8 (SLAM family member 8)
- SLAMF9 (SLAM family member 9)
- TNFRSF13B (TNF receptor superfamily member 13B)
- TNFRSF13C (TNF receptor superfamily member 13C)
- TNFRSF14 (TNF receptor superfamily member 14)
- TNFRSF18 (TNF receptor superfamily member 18)
- TNFRSF4 (TNF receptor superfamily member 4)
- TRGV9 (T cell receptor gamma variable 9)
- ULBP1 (UL16 binding protein 1)
- ULBP2 (UL16 binding protein 2)
- ULBP3 (UL16 binding protein 3)
- VSTM5 (V-set and transmembrane domain containing 5)
- XCR1 (X-C motif chemokine receptor 1)

Genes annotated directly: located in, IEA (74):
- ABCA1 (ATP binding cassette subfamily A member 1)
- ADGRE1 (adhesion G protein-coupled receptor E1)
- ALCAM (activated leukocyte cell adhesion molecule)
- ANO1 (anoctamin 1)
- ANPEP (alanyl aminopeptidase, membrane)
- ANTXR2 (ANTXR cell adhesion molecule 2)
- ANXA5 (annexin A5)
- ASTN1 (astrotactin 1)
- B2M (beta-2-microglobulin)
- CALR (calreticulin)
- CAPN2 (calpain 2)
- CD36 (CD36 molecule (CD36 blood group))
- CD40LG (CD40 ligand)
- CD5 (CD5 molecule)
- CD69 (CD69 molecule)
- CD74 (CD74 molecule)
- CD83 (CD83 molecule)
- CD9 (CD9 molecule)
- CDH13 (cadherin 13)
- CDH5 (cadherin 5)
- CHRNA7 (cholinergic receptor nicotinic alpha 7 subunit)
- CTSB (cathepsin B)
- CTSK (cathepsin K)
- CXCL10 (C-X-C motif chemokine ligand 10)
- CXCL9 (C-X-C motif chemokine ligand 9)
- DAG1 (dystroglycan 1)
- DNAI2 (dynein axonemal intermediate chain 2)
- FASLG (Fas ligand)
- FGF8 (fibroblast growth factor 8)
- FLOT1 (flotillin 1)
- GLRA1 (glycine receptor alpha 1)
- GRIA1 (glutamate ionotropic receptor AMPA type subunit 1)
- GSR (glutathione-disulfide reductase)
- ICAM1 (intercellular adhesion molecule 1)
- ICOS (inducible T cell costimulator)
- IL13 (interleukin 13)
- IL17A (interleukin 17A)
- IL33R (interleukin 33 receptor)
- ITGA1 (integrin subunit alpha 1)
- ITGA2 (integrin subunit alpha 2)
- ITGA2B (integrin subunit alpha 2b)
- ITGA3 (integrin subunit alpha 3)
- ITGA5 (integrin subunit alpha 5)
- ITGA6 (integrin subunit alpha 6)
- ITGAE (integrin subunit alpha E)
- ITGAL (integrin subunit alpha L)
- ITGAV (integrin subunit alpha V)
- ITGAX (integrin subunit alpha X)
- ITGB1 (integrin subunit beta 1)
- ITGB3 (integrin subunit beta 3)
- ITGB6 (integrin subunit beta 6)
- KCNJ3 (potassium inwardly rectifying channel subfamily J member 3)
- KDR (kinase insert domain receptor)
- KIT (KIT proto-oncogene, receptor tyrosine kinase)
- KLRD1 (killer cell lectin like receptor D1)
- LAG3 (lymphocyte activating 3)
- LAMP1 (lysosome associated membrane protein 1)
- MFGE8 (milk fat globule EGF and factor V/VIII domain containing)
- NEU3 (neuraminidase 3)
- P2RX1 (purinergic receptor P2X 1)
- P2RX7 (purinergic receptor P2X 7)
- PDGFRA (platelet derived growth factor receptor alpha)
- ROBO4 (roundabout guidance receptor 4)
- S1PR1 (sphingosine-1-phosphate receptor 1)
- SCNN1A (sodium channel epithelial 1 subunit alpha)
- SCNN1B (sodium channel epithelial 1 subunit beta)
- SCNN1G (sodium channel epithelial 1 subunit gamma)
- SDC1 (syndecan 1)
- SPA17 (sperm autoantigenic protein 17)
- ST14 (ST14 transmembrane serine protease matriptase)
- TMC1 (transmembrane channel like 1)
- TNFRSF9 (TNF receptor superfamily member 9)
- TRPM8 (transient receptor potential cation channel subfamily M member 8)
- UMODL1 (uromodulin like 1)

Genes annotated directly: is active in, IBA | located in, IEA (33):
- ADAM30 (ADAM metallopeptidase domain 30)
- ADGRA3 (adhesion G protein-coupled receptor A3)
- CCR2 (C-C motif chemokine receptor 2)
- CCR4 (C-C motif chemokine receptor 4)
- CCR6 (C-C motif chemokine receptor 6)
- CCR7 (C-C motif chemokine receptor 7)
- CD22 (CD22 molecule)
- CD226 (CD226 molecule)
- CD24 (CD24 molecule)
- CD27 (CD27 molecule)
- CD274 (CD274 molecule)
- CD40 (CD40 molecule)
- CD79B (CD79b molecule)
- CXCR3 (C-X-C motif chemokine receptor 3)
- CXCR5 (C-X-C motif chemokine receptor 5)
- FCER1G (Fc epsilon receptor Ig)
- FCER2 (Fc epsilon receptor II)
- FCGR1A (Fc gamma receptor Ia)
- GFRA1 (GDNF family receptor alpha 1)
- GFRA3 (GDNF family receptor alpha 3)
- IL12RB2 (interleukin 12 receptor subunit beta 2)
- IL2RA (interleukin 2 receptor subunit alpha)
- IL31RA (interleukin 31 receptor A)
- IL6ST (interleukin 6 cytokine family signal transducer)
- IL7R (interleukin 7 receptor)
- KLRK1 (killer cell lectin like receptor K1)
- MS4A1 (membrane spanning 4-domains A1)
- MS4A2 (membrane spanning 4-domains A2)
- PDCD1 (programmed cell death 1)
- PECAM1 (platelet and endothelial cell adhesion molecule 1)
- SELL (selectin L)
- SLAMF1 (signaling lymphocytic activation molecule family member 1)
- SPN (sialophorin)

Genes annotated directly: is active in, IBA | located in, ISS; IEA (5):
- IL2RG (interleukin 2 receptor subunit gamma)
- CD79A (CD79a molecule)
- SEMA7A (semaphorin 7A (JohnMiltonHagen blood group))
- IL2RB (interleukin 2 receptor subunit beta)
- THY1 (Thy-1 cell surface antigen)

Genes annotated directly: located in, ISS; IEA (6):
- CHRNA4 (cholinergic receptor nicotinic alpha 4 subunit)
- CLPTM1 (CLPTM1 regulator of GABA type A receptor forward trafficking)
- ENPEP (glutamyl aminopeptidase)
- IGSF21 (immunoglobin superfamily member 21)
- LRP2 (LDL receptor related protein 2)
- TNF (tumor necrosis factor)

Genes annotated directly: is active in, IEA (4):
- NT5E (5'-nucleotidase ecto)
- THBD (thrombomodulin)
- TCN2 (transcobalamin 2)
- ENTPD1 (ectonucleoside triphosphate diphosphohydrolase 1)

Shown not to apply (1):
- APP (amyloid beta precursor protein): located in, IDA PMID:15537891

Complexes and other annotated entities (4):
- Amyloid-beta protein 42 complex: located in, IDA PMID:15537891; IPI with ADRB2 PMID:20395454
- Amyloid-beta protein 42 oligomeric complex: colocalizes with, IDA (part of dendrite membrane; part of hippocampal neuron) PMID:19406747 | located in, IDA (part of hippocampal neuron) PMID:15537891; IDA (part of hippocampal neuron; part of neuron projection membrane; part of hippocampal neuron; part of neuronal cell body membrane; part of hippocampal neuron) PMID:15537891; IDA (part of dendritic spine; part of hippocampal neuron; part of excitatory synapse) PMID:20032460
- Integrin alphaM-beta2 complex: located in, NAS PMID:20199584
- uPA-uPAR complex: located in, NAS PMID:1689240

Further genes annotated to more specific terms (8):
- ABCG2 (ATP binding cassette subfamily G member 2 (JR blood group))
- CUBN (cubilin)
- ABCB1 (ATP binding cassette subfamily B member 1)
- ABCC4 (ATP binding cassette subfamily C member 4 (PEL blood group))
- LCT (lactase)
- SLC38A1 (solute carrier family 38 member 1)
- SLC7A5 (solute carrier family 7 member 5)
- PCSK9 (proprotein convertase subtilisin/kexin type 9)

Identifier: GO:0009897
Synonyms: external leaflet of plasma membrane; outer surface of cytoplasmic membrane
Parent terms: is a side of membrane; part of plasma membrane; part of cell surface
Child terms with annotated genes: extrinsic component of external side of plasma membrane (2); external side of apical plasma membrane (6)
